# PMC8006316-Table 3.xlsx-Mock Vs Oro 50Most UP-id

Organism: Homo sapiens
Source: Enrichr library Rummagene signatures
Set type: gene sets mined from supplementary tables of open-access papers
Resource: https://rummagene.com/

Labelled up (44):
CCNA2 CDC45 CENPM CENPW EXO1 H2AC20 H2AC4 H2AC7 H2AC8 H2AZ1 H2BC10 H2BC11 H2BC13 H2BC21 H2BC4 H2BC5 H2BC6 H2BC7 H2BC8 H3C13 H3C14 H3C15 H3C2 H4C1 H4C11
H4C12 H4C13 H4C14 H4C15 H4C16 H4C2 H4C3 H4C4 H4C5 H4C6 H4C8 H4C9 HAUS8 HJURP MCM2 ORC6 PCNA PKMYT1 SPC25

Study: PMC8006316
